Organism: Mus musculus
Source: miEAA, GO Annotations indirect mature

microRNAs (15):
mmu-miR-105, mmu-miR-150-5p, mmu-miR-1971, mmu-miR-1981-5p, mmu-miR-291a-3p, mmu-miR-294-3p, mmu-miR-295-3p, mmu-miR-302a-3p, mmu-miR-302b-3p, mmu-miR-302d-3p, mmu-miR-3110-5p, mmu-miR-3113-5p, mmu-miR-3474, mmu-miR-5125, mmu-miR-5127

microRNA set: ERCC4-ERCC1 complex (GO:0070522)
